AP2B1 (Homo sapiens): relations recorded in curated interaction databases

AP2B1 interacts with A2M (IntAct) [PMID 32814053]; AAK1 (IntAct/BioGRID) [PMID 25852190, 33961781, 34079125, 35271311, 36736316]; AATK (IntAct/BioGRID) [PMID 35384245]; ABL1 (BioGRID) [PMID 19380743]; ACTB (IntAct/BioGRID) [PMID 26496610]; ACVR1 (BIND/HPRD) [PMID 15761153]; ADRB2 (BIND/BioGRID) [PMID 16094730, 28388416]; AFF4 (IntAct/BioGRID) [PMID 25416956]; AFTPH (IntAct/BioGRID) [PMID 34079125, 35044719]; AGFG1 (IntAct/BioGRID) [PMID 34079125, 35044719]; AGFG2 (BioGRID) [PMID 34079125]; AGO2 (BioGRID) [PMID 25681748]; AGR2 (BioGRID) [PMID 30575818]; AHCY (IntAct) [PMID 28877994]; AKAP9 (BioGRID) [PMID 34079125]; AKT3 (IntAct/BioGRID) [PMID 30833792]; ALMS1 (BioGRID) [PMID 34079125]; AMPH (IntAct/BioGRID) [PMID 10748223, 28514442, 33961781]; ANG (IntAct) [PMID 28777577]; ANKHD1 (BioGRID) [PMID 34079125]; ANKRD28 (BioGRID) [PMID 34079125]; ANKS1A (BioGRID) [PMID 34079125]; ANLN (IntAct/BioGRID) [PMID 26496610, 31586073]; ANO7 (BioGRID) [PMID 32176628]; AP1AR (BioGRID) [PMID 34079125].
AP2B1 interacts with AP1B1 (BioGRID) [PMID 33961781, 35831314]; AP1G1 (BioGRID) [PMID 26344197, 33961781, 34079125]; AP1G2 (BioGRID) [PMID 33961781]; AP1M1 (IntAct/BioGRID/HPRD) [PMID 9341158, 9420248, 16189514, 26344197, 33961781, 34079125]; AP1M2 (IntAct/BioGRID/HPRD) [PMID 12086608, 16189514, 25416956, 26186194, 26344197, 28514442 and 1 more]; AP1S1 (BioGRID) [PMID 26344197, 33961781]; AP1S2 (IntAct/BioGRID) [PMID 26344197, 26496610, 28514442, 33961781]; AP1S3 (BioGRID) [PMID 33961781]; AP2A1 (BioGRID/HPRD) [PMID 11170396, 26344197, 33961781, 34079125, 35271311, 35831314]; AP2A2 (BIND/BioGRID/HPRD) [PMID 12086608, 26344197, 33961781, 34079125, 35271311]; AP2M1 (IntAct/BioGRID/HPRD) [PMID 9341158, 12086608, 16189514, 19140243, 19380743, 20603002 and 9 more]; AP2S1 (IntAct/BioGRID/HPRD) [PMID 12086608, 26344197, 28514442, 33961781, 34079125, 35271311]; APBB2 (IntAct) [PMID 32814053]; APC (IntAct/BioGRID) [PMID 20936779, 34079125]; APP (IntAct) [PMID 32814053]; ARF6 (BioGRID) [PMID 17719203, 34079125]; ARFGAP1 (IntAct/BioGRID) [PMID 28514442, 33961781]; ARHGAP18 (BioGRID) [PMID 35271311]; ARHGAP24 (BioGRID) [PMID 36168627]; ARRB1 (IntAct/BioGRID/HPRD) [PMID 11777907, 32296183]; ARRB2 (IntAct/BioGRID) [PMID 10097102, 12070169, 17620599, 21118812]; ATG16L1 (BioGRID) [PMID 30196744, 37689310]; ATM (HPRD) [PMID 9707615]; ATP23 (BioGRID) [PMID 25416956]; ATP6V1G1 (IntAct/BioGRID/HPRD) [PMID 16189514].
AP2B1 interacts with ATXN1 (IntAct) [PMID 32814053]; ATXN10 (IntAct) [PMID 32814053]; BAP1 (BioGRID) [PMID 35446349]; BCR (BioGRID) [PMID 34079125]; BMI1 (IntAct/BioGRID) [PMID 34316702]; BMP2K (BioGRID) [PMID 33961781, 34079125, 35271311, 36736316]; BMPR1A (BioGRID) [PMID 27684187]; BRAF (BioGRID) [PMID 27684187]; BRCA1 (BioGRID) [PMID 26831064]; BRD7 (BioGRID) [PMID 30940648]; BSG (BioGRID) [PMID 34709727]; BTBD8 (BioGRID) [PMID 29262337]; BUB1 (DIP/HPRD) [PMID 12419313]; BUB1B (DIP/BioGRID/HPRD) [PMID 12419313]; C16orf54 (IntAct) [PMID 35044719]; C1orf226 (BioGRID) [PMID 34079125]; C2CD6 (IntAct/BioGRID) [PMID 32296183]; C9orf78 (BioGRID) [PMID 35241646]; CAB39 (BioGRID) [PMID 26344197]; CALCOCO1 (BioGRID) [PMID 33961781, 35271311]; CAPZB (BioGRID) [PMID 35271311]; CCDC138 (BioGRID) [PMID 34079125]; CCDC18 (BioGRID) [PMID 34079125]; CCDC187 (BioGRID) [PMID 32296183]; CCDC88A (BioGRID) [PMID 34079125].
AP2B1 interacts with CCDC91 (IntAct) [PMID 35044719]; CCNF (BioGRID) [PMID 36114006]; CCP110 (BioGRID) [PMID 34079125]; CDC23 (BioGRID) [PMID 34079125]; CENPB (IntAct) [PMID 35044719]; CEP128 (IntAct/BioGRID) [PMID 26638075]; CEP131 (BioGRID) [PMID 34079125]; CEP152 (BioGRID) [PMID 34079125]; CEP170B (BioGRID) [PMID 34079125]; CEP192 (BioGRID) [PMID 34079125]; CEP350 (BioGRID) [PMID 34079125]; CEP55 (BioGRID) [PMID 34079125]; CEP63 (IntAct) [PMID 35709258]; CEP97 (BioGRID) [PMID 34079125]; CFAP54 (IntAct/BioGRID) [PMID 30021884]; CFTR (IntAct) [PMID 36012204]; CIT (BioGRID) [PMID 31586073]; CLINT1 (IntAct/BioGRID/HPRD) [PMID 12429846, 26344197, 34079125, 35044719]; CLTA (BioGRID) [PMID 34079125, 35271311]; CLTB (IntAct/BioGRID) [PMID 26496610, 35271311]; CLTC (IntAct/BioGRID) [PMID 10748223, 17052248, 26496610]; COL3A1 (IntAct/BioGRID) [PMID 32296183]; COX5B (BioGRID) [PMID 26344197]; CPD (BioGRID) [PMID 34079125]; CRK (BioGRID) [PMID 19380743].
AP2B1 interacts with CRYL1 (BioGRID) [PMID 27684187]; CSTPP1 (BioGRID) [PMID 34079125]; CTBP1 (IntAct) [PMID 31041561]; CTIF (BioGRID) [PMID 29395067]; CTTN (IntAct) [PMID 28877994]; CUL3 (IntAct/BioGRID) [PMID 21145461]; CXCR2 (HPRD) [PMID 11170396]; CYLD (BioGRID) [PMID 31067453]; DAB2 (BioGRID) [PMID 22323290, 34079125]; DBH (IntAct) [PMID 32814053]; DBN1 (IntAct/BioGRID) [PMID 26496610]; DCTN1 (IntAct) [PMID 32814053, 35044719]; DDRGK1 (BioGRID) [PMID 32807901]; DDX24 (BioGRID) [PMID 35864588]; DENND1A (BioGRID) [PMID 34079125]; DHX58 (IntAct/BioGRID/HPRD) [PMID 16189514]; DISC1 (IntAct) [PMID 31413325]; DLG5 (BioGRID) [PMID 34079125]; DNAJC5 (IntAct/BioGRID) [PMID 29997244]; DNAJC6 (BioGRID) [PMID 28675297]; DSCAM (IntAct) [PMID 35914814]; DUX4 (IntAct) [PMID 35044719]; DUX4L2 (IntAct) [PMID 35044719]; DUX4L3 (IntAct) [PMID 35044719]; DUX4L4 (IntAct) [PMID 35044719].
AP2B1 interacts with DUX4L5 (IntAct) [PMID 35044719]; DUX4L6 (IntAct) [PMID 35044719]; DUX4L7 (IntAct) [PMID 35044719]; DUX4L9 (IntAct) [PMID 35044719]; DVL2 (BioGRID) [PMID 31340145, 36398662]; DYRK1A (BioGRID) [PMID 30979931]; E2F4 (BioGRID) [PMID 35253629]; EBAG9 (BioGRID) [PMID 34079125]; ECT2 (BioGRID) [PMID 31586073]; EFTUD2 (BioGRID) [PMID 28515276]; EGFR (IntAct/BioGRID) [PMID 7534311, 12577067, 23956138, 24189400, 24797263, 35384245]; ENTR1 (BioGRID) [PMID 34079125]; EP300 (BioGRID) [PMID 33742100]; EPHA2 (BioGRID) [PMID 23874206]; EPN1 (BioGRID) [PMID 22863883, 34079125]; EPN2 (BioGRID) [PMID 34079125]; EPS15 (IntAct/BioGRID) [PMID 19380743, 33961781, 34079125, 35271311]; EPS15L1 (BioGRID) [PMID 33961781, 34079125, 35271311]; ERBB2 (BioGRID) [PMID 16314522]; ESR1 (IntAct/BioGRID) [PMID 33731348, 34591612]; ESR2 (BioGRID) [PMID 29509190]; EZH2 (BioGRID) [PMID 36517590]; FAM193A (BioGRID) [PMID 34079125]; FAT4 (IntAct) [PMID 35044719]; FBP1 (BioGRID) [PMID 32041737].
AP2B1 interacts with FBXW7 (BioGRID) [PMID 33658012]; FCHO2 (BioGRID) [PMID 33961781, 34079125, 35271311]; FGD5 (BioGRID) [PMID 33762435]; FGFR1 (IntAct/BioGRID) [PMID 35384245]; FKBP15 (BioGRID) [PMID 34079125]; FKBP5 (BioGRID) [PMID 35831314]; FLNA (IntAct/BioGRID) [PMID 26496610]; FMNL2 (BioGRID) [PMID 32296183]; FN1 (IntAct/BioGRID) [PMID 19738201]; FRMPD1 (IntAct) [PMID 35044719]; FURIN (BioGRID) [PMID 34709727]; FXR1 (BioGRID) [PMID 29395067]; GAK (IntAct/BioGRID) [PMID 26496610]; GAPDH (BioGRID) [PMID 35831314]; GATA4 (BioGRID) [PMID 35182466]; GCC2 (BioGRID) [PMID 34079125]; GFAP (IntAct) [PMID 32814053]; GGA2 (BioGRID) [PMID 34079125]; GGA3 (BioGRID) [PMID 34079125]; GPANK1 (IntAct/BioGRID) [PMID 32296183]; GRB2 (IntAct/BioGRID) [PMID 12577067]; GSK3B (BioGRID) [PMID 30711629]; GTF2I (IntAct/BioGRID) [PMID 24722188, 32296183]; GTSE1 (IntAct/BioGRID) [PMID 26496610]; H2AC4 (BioGRID) [PMID 27248496].
AP2B1 interacts with H2AC8 (BioGRID) [PMID 27248496]; H2BC21 (BioGRID) [PMID 35271311]; H3C1 (BioGRID) [PMID 34079125]; H3C10 (BioGRID) [PMID 34079125]; H3C11 (BioGRID) [PMID 34079125]; H3C12 (BioGRID) [PMID 34079125]; H3C2 (BioGRID) [PMID 34079125]; H3C3 (BioGRID) [PMID 34079125]; H3C4 (BioGRID) [PMID 34079125]; H3C6 (BioGRID) [PMID 34079125]; H3C7 (BioGRID) [PMID 34079125]; H3C8 (BioGRID) [PMID 34079125]; HDAC2 (BioGRID) [PMID 30737378]; HDAC6 (BioGRID) [PMID 35676659]; HEATR5B (BioGRID) [PMID 34079125]; HEXIM1 (BioGRID) [PMID 29845934]; HIP1 (BioGRID/HPRD) [PMID 15533940, 34079125]; HIP1R (BioGRID) [PMID 34079125]; HNF4A (BIND) [PMID 14988562]; HNRNPA2B1 (BioGRID) [PMID 35271311]; HSPB1 (IntAct/BioGRID) [PMID 25277244]; HTT (IntAct/BioGRID) [PMID 25959826, 32814053]; ICE2 (BioGRID) [PMID 34079125]; IFITM1 (BioGRID) [PMID 34709727]; IFITM3 (BioGRID) [PMID 34709727].
AP2B1 interacts with IFNLR1 (IntAct) [PMID 35044719]; IGF2BP3 (BioGRID) [PMID 35031058]; IGF2R (BioGRID) [PMID 34079125]; ISG15 (BioGRID) [PMID 33024031]; ITGA4 (BioGRID) [PMID 22623428]; ITSN1 (IntAct/BioGRID) [PMID 18654987, 22558309, 33961781, 34079125, 35044719, 35271311]; ITSN2 (BioGRID) [PMID 33961781, 34079125]; JPH3 (IntAct) [PMID 32814053]; JUN (IntAct) [PMID 25609649]; KANK2 (IntAct/BioGRID) [PMID 32296183]; KIAA0408 (IntAct/BioGRID/HPRD) [PMID 16189514]; KIAA1549 (BioGRID) [PMID 27684187]; KIAA1671 (BioGRID) [PMID 34079125]; KIDINS220 (BioGRID) [PMID 34079125]; KIF13A (BioGRID) [PMID 34079125]; KIF14 (BioGRID) [PMID 31586073]; KIF20A (BioGRID) [PMID 31586073]; KPNA2 (IntAct/BioGRID) [PMID 25416956]; L1TD1 (IntAct) [PMID 25702638]; LAMP1 (BioGRID) [PMID 34079125]; LAMP2 (BioGRID) [PMID 34079125]; LAMTOR1 (BioGRID) [PMID 34079125]; LARS1 (BioGRID) [PMID 27684187]; LDLRAP1 (IntAct/BioGRID/HPRD) [PMID 12221107, 16189514, 25416956, 27107012, 32296183]; LIMA1 (IntAct/BioGRID) [PMID 26496610].
AP2B1 interacts with LIMD1 (BioGRID) [PMID 34079125]; LNPEP (BioGRID) [PMID 22863883, 34079125]; LONRF1 (IntAct/BioGRID) [PMID 32296183]; LRRK2 (IntAct) [PMID 31046837]; MAGED1 (IntAct) [PMID 35044719]; MAGEL2 (IntAct) [PMID 35044719]; MAP1LC3A (BioGRID) [PMID 24067654]; MAP1LC3B (BioGRID) [PMID 33545068]; MAPT (IntAct) [PMID 35063084]; MCM2 (BioGRID) [PMID 25963833]; MEA1 (IntAct/BioGRID/HPRD) [PMID 16189514, 33961781]; MECP2 (IntAct) [PMID 32814053]; MEX3B (BioGRID) [PMID 29395067]; MEX3C (IntAct/BioGRID) [PMID 22863774, 26471122, 28982131, 32460013]; MIB1 (BioGRID) [PMID 31462741]; MKI67 (IntAct/BioGRID) [PMID 30021884]; MLH1 (IntAct/BioGRID/HPRD) [PMID 16189514, 25910212, 27107012, 32296183]; MMS19 (BioGRID) [PMID 22678362]; MTDH (IntAct/BioGRID) [PMID 34591612]; MTMR4 (BioGRID) [PMID 28675297]; MTNR1B (IntAct/BioGRID) [PMID 26514267]; MYC (BioGRID) [PMID 29467282, 35013218]; MYCN (BioGRID) [PMID 35013218]; MYH9 (IntAct/BioGRID) [PMID 26496610]; MYO19 (IntAct/BioGRID) [PMID 26496610].
AP2B1 interacts with MYO6 (IntAct/BioGRID) [PMID 11967127, 26950368]; N4BP2 (BioGRID) [PMID 34079125]; NAA40 (BioGRID) [PMID 33916271]; NAPA (IntAct) [PMID 28877994]; NAPG (IntAct) [PMID 28877994]; NAV1 (BioGRID) [PMID 34079125]; NDUFB8 (IntAct) [PMID 35044719]; NDUFV2 (IntAct) [PMID 32814053]; NECAP1 (BioGRID) [PMID 35271311]; NECAP2 (IntAct/BioGRID/HPRD) [PMID 16189514, 26186194, 28514442, 33961781, 35271311]; NEU4 (IntAct/BioGRID) [PMID 25416956, 32296183]; NME1 (BioGRID) [PMID 35831314]; NOS1AP (BioGRID) [PMID 34079125]; NOS3 (IntAct) [PMID 32814053]; NOTCH4 (IntAct) [PMID 35044719]; NSFL1C (BioGRID) [PMID 34079125]; NTRK1 (BioGRID) [PMID 25921289]; NUDCD2 (BioGRID) [PMID 32665550]; NUMB (IntAct/BioGRID) [PMID 23211419, 34079125, 35271311]; NUMBL (BioGRID) [PMID 34079125]; NUP50 (BioGRID) [PMID 26344197]; NUP54 (IntAct/BioGRID/HPRD) [PMID 16189514, 32296183]; NUPR1 (BioGRID) [PMID 32780723]; NUSAP1 (BioGRID) [PMID 22863883]; OBSCN (IntAct) [PMID 35044719].
AP2B1 interacts with OCLN (BioGRID) [PMID 34079125]; OCRL (IntAct/BioGRID) [PMID 19536138, 25107275, 27173435]; ODF2 (IntAct/BioGRID) [PMID 26638075]; OFD1 (BioGRID) [PMID 34079125]; OSBPL10 (IntAct/BioGRID) [PMID 19615732]; PARK7 (IntAct) [PMID 32814053]; PCNT (BioGRID) [PMID 34079125]; PDCD1 (IntAct) [PMID 35044719]; PEX26 (IntAct) [PMID 32814053]; PEX5 (BioGRID) [PMID 34079125]; PHGDH (IntAct) [PMID 28877994]; PICALM (IntAct/BioGRID) [PMID 26496610, 34079125, 35831314]; PIGQ (IntAct) [PMID 35044719]; PIK3C2A (BioGRID) [PMID 34079125]; PINK1 (IntAct) [PMID 32814053]; PIP5K1C (BioGRID/HPRD) [PMID 17290217, 20435073]; PLEKHA4 (BioGRID) [PMID 31091453]; PLEKHA7 (IntAct) [PMID 28877994]; PLOD2 (BioGRID) [PMID 22863883]; POC5 (IntAct) [PMID 35709258]; POM121 (IntAct/BioGRID/HPRD) [PMID 16189514, 32296183]; POM121C (BioGRID/HPRD) [PMID 16189514, 32296183]; PPP6C (BioGRID) [PMID 27684187]; PPP6R1 (IntAct) [PMID 35044719]; PPP6R2 (BioGRID) [PMID 34079125].
AP2B1 interacts with PPP6R3 (IntAct/BioGRID) [PMID 34079125, 35044719]; PRKN (IntAct/BioGRID) [PMID 32814053, 35256949]; PSEN1 (IntAct) [PMID 32814053]; PSMD1 (BioGRID) [PMID 34079125]; PSMD2 (BioGRID) [PMID 34079125]; PSMD4 (BioGRID) [PMID 34079125]; PSORS1C2 (IntAct/BioGRID) [PMID 32296183]; PTPN23 (BioGRID) [PMID 34761192]; PXN (BioGRID) [PMID 34079125]; RAB3GAP1 (IntAct/BioGRID) [PMID 30021884]; RAB4A (BioGRID) [PMID 37232246]; RAC1 (BioGRID) [PMID 31871319]; RAC2 (BioGRID) [PMID 31871319]; RAF1 (BioGRID) [PMID 36244648]; RALBP1 (BioGRID) [PMID 33961781, 35271311]; RALGAPA1 (BioGRID) [PMID 33961781, 34079125]; RALGAPB (BioGRID) [PMID 33961781, 34079125]; RAPGEF3 (BioGRID) [PMID 25416956]; RBCK1 (HPRD) [PMID 16189514]; RC3H1 (BioGRID) [PMID 30209976]; RC3H2 (BioGRID) [PMID 30209976]; RECQL4 (BioGRID) [PMID 29229926]; REPS1 (BioGRID) [PMID 33961781, 34079125, 35271311]; RGPD1 (BioGRID) [PMID 34079125]; RGPD2 (BioGRID) [PMID 34079125].
AP2B1 interacts with RHOB (BioGRID) [PMID 31871319]; RIBC2 (IntAct/BioGRID/HPRD) [PMID 16189514]; RNF11 (BioGRID) [PMID 23751493]; RNF8 (BioGRID) [PMID 35831895]; RNPS1 (IntAct/BioGRID) [PMID 17353931]; RPA1 (BioGRID) [PMID 24332808]; RPA2 (BioGRID) [PMID 24332808]; RPA3 (BioGRID) [PMID 24332808]; RPN1 (IntAct) [PMID 28877994]; RPRD1B (IntAct) [PMID 28877994]; RPSA (IntAct) [PMID 28877994]; RRBP1 (IntAct) [PMID 28877994]; RSPRY1 (IntAct) [PMID 28877994]; RUNDC3A (IntAct/BioGRID) [PMID 28514442, 33961781]; SAFB (IntAct) [PMID 28877994]; SCAMP1 (BioGRID) [PMID 34079125]; SCYL2 (BioGRID) [PMID 34079125]; SDC4 (IntAct) [PMID 28877994]; SEC13 (IntAct) [PMID 28877994]; SEC16A (BioGRID) [PMID 34079125]; SEC23A (IntAct) [PMID 28877994]; SEC23B (IntAct) [PMID 28877994]; SEC24C (IntAct/BioGRID) [PMID 22863883, 28877994]; SEH1L (IntAct) [PMID 28877994]; SEMA7A (IntAct) [PMID 28877994].
AP2B1 interacts with SEPHS1 (IntAct) [PMID 28877994]; SEPTIN2 (IntAct) [PMID 28877994]; SEPTIN7 (IntAct) [PMID 28877994]; SERPINH1 (IntAct) [PMID 28877994]; SET (IntAct) [PMID 28877994]; SETD1A (IntAct) [PMID 28877994]; SF1 (IntAct) [PMID 28877994]; SFPQ (IntAct) [PMID 28877994]; SGF29 (IntAct) [PMID 28877994]; SGIP1 (BioGRID) [PMID 33961781]; SGTA (IntAct) [PMID 28877994]; SH3D19 (BioGRID) [PMID 34079125]; SH3GL1 (IntAct) [PMID 28877994]; SH3KBP1 (IntAct) [PMID 28877994]; SHC1 (IntAct/BioGRID) [PMID 19380743, 31980649]; SHKBP1 (IntAct) [PMID 28877994]; SIPA1L3 (IntAct/BioGRID) [PMID 28877994, 34079125]; SIRT7 (BioGRID) [PMID 22586326]; SLAIN2 (BioGRID) [PMID 34079125]; SLBP (IntAct) [PMID 28877994]; SLC25A6 (IntAct/BioGRID) [PMID 25416956, 29892012]; SLC2A8 (BioGRID) [PMID 16723738]; SLC38A1 (BioGRID) [PMID 34079125]; SLC6A15 (BioGRID) [PMID 34079125]; SLX4 (BioGRID) [PMID 37071664].
AP2B1 interacts with SMAD3 (DIP) [PMID 26680585]; SMAD4 (BIND/HPRD) [PMID 15761153]; SMAP2 (BioGRID) [PMID 29395067, 34079125]; SMN1 (IntAct) [PMID 28877994]; SMN2 (IntAct) [PMID 28877994]; SMTN (IntAct) [PMID 28877994]; SMURF1 (BIND/HPRD) [PMID 15761153]; SNAP91 (HPRD) [PMID 12732633]; SNCA (IntAct) [PMID 32814053]; SNRNP70 (IntAct) [PMID 28877994]; SNW1 (IntAct) [PMID 28877994]; SNX29 (BioGRID) [PMID 34079125]; SNX9 (IntAct/BioGRID) [PMID 28514442, 28877994, 34079125]; SOD1 (IntAct) [PMID 32814053]; SORBS1 (IntAct) [PMID 28877994]; SORBS2 (IntAct) [PMID 28877994]; SPATA31E1 (IntAct) [PMID 35044719]; SPINT1 (IntAct) [PMID 28877994]; SPRY4 (BioGRID) [PMID 34079125]; SPTAN1 (IntAct) [PMID 28877994]; SPTBN1 (IntAct) [PMID 28877994]; SQSTM1 (IntAct/BioGRID) [PMID 28877994, 30581152, 34079125]; SRC (IntAct) [PMID 28877994]; SRRM2 (IntAct) [PMID 28877994]; SRRT (IntAct) [PMID 28877994].
AP2B1 interacts with SSR1 (IntAct) [PMID 28877994]; STEAP3 (BioGRID) [PMID 34079125]; STIP1 (BioGRID) [PMID 33239621]; STOML2 (IntAct) [PMID 28877994]; STON2 (IntAct/BioGRID) [PMID 28877994, 33961781, 34079125]; SYNJ1 (BioGRID) [PMID 33961781, 34079125]; SYNRG (BioGRID) [PMID 34079125]; TAF1 (BIND) [PMID 12808131]; TARDBP (IntAct) [PMID 32814053]; TBC1D5 (BioGRID) [PMID 35831314]; TBC1D8 (BioGRID) [PMID 34079125]; TDRP (BioGRID) [PMID 34079125]; TENT5C (IntAct/BioGRID/HPRD) [PMID 16189514]; TERF2IP (IntAct/BioGRID/HPRD) [PMID 16189514]; TEX12 (IntAct/BioGRID) [PMID 32296183]; TFAP2A (BioGRID) [PMID 12900408, 18843039]; TFRC (BioGRID) [PMID 21499258, 34079125]; TGFBR1 (BioGRID/HPRD) [PMID 12429842]; TGFBR2 (BioGRID/HPRD) [PMID 12429842]; TGOLN2 (IntAct/BioGRID) [PMID 20603002, 29568061]; THAP1 (IntAct/BioGRID/HPRD) [PMID 16189514, 25416956]; TMPO (BioGRID) [PMID 28902428]; TNF (BioGRID) [PMID 27545878]; TNIP1 (BioGRID) [PMID 34079125]; TNRC6A (BioGRID) [PMID 29395067, 34079125].
AP2B1 interacts with TNRC6B (BioGRID) [PMID 29395067, 34079125]; TNRC6C (BioGRID) [PMID 29395067, 34079125]; TOMM40 (BioGRID) [PMID 26344197]; TOR1A (IntAct) [PMID 32814053]; TP53 (BioGRID) [PMID 31152661, 32807901]; TRIM25 (BioGRID) [PMID 29117863]; TRIM31 (BioGRID) [PMID 34650049]; TRIM67 (BioGRID) [PMID 36215168]; TRIP11 (BioGRID) [PMID 34079125]; TUBAL3 (BioGRID) [PMID 34079125]; TUBGCP4 (BioGRID) [PMID 16189514]; TXN2 (IntAct/BioGRID) [PMID 25416956, 32296183]; TXNL1 (BioGRID) [PMID 34079125]; U2AF1 (IntAct/BioGRID) [PMID 25416956, 32296183]; UBC (BioGRID) [PMID 28190767]; UCHL1 (IntAct) [PMID 32814053]; UFL1 (BioGRID) [PMID 32807901]; USP11 (BioGRID) [PMID 36490346]; UTP25 (BioGRID) [PMID 26472760]; VAMP4 (BioGRID) [PMID 34079125]; VAPA (BioGRID) [PMID 26344197]; VAPB (IntAct) [PMID 32814053]; VCAM1 (IntAct/BioGRID) [PMID 19738201, 22623428]; VCP (BioGRID) [PMID 29540532]; VCPIP1 (BioGRID) [PMID 34079125].
AP2B1 interacts with VIRMA (BioGRID) [PMID 29507755]; VPS45 (BioGRID) [PMID 34079125]; WNK1 (BioGRID) [PMID 34079125]; WNK3 (IntAct/BioGRID) [PMID 32707033]; XPO1 (BioGRID) [PMID 26673895]; XPO7 (BioGRID) [PMID 22863883]; YBX1 (BioGRID) [PMID 34079125]; ZBTB18 (IntAct) [PMID 35800763]; ZDHHC5 (IntAct) [PMID 31402609]; ZNF786 (IntAct) [PMID 35044719].
AP2B1 is in a complex with AP2A1 (IntAct) [PMID 10611976, 14681455, 29184887, 31671891]; AP2A2 (IntAct) [PMID 10611976, 14681455, 29184887, 31671891]; AP2M1 (IntAct/CORUM) [PMID 10611976, 12086608, 14681455, 29184887, 31671891]; AP2S1 (IntAct) [PMID 10611976, 14681455, 29184887, 31671891].